Organism: Homo sapiens
Source: Harmonizome dataset DisGeNET Gene-Disease Associations
Set type: disease
Association: gene-disease associations curated from genetic association studies
Measurement: genetic association by data aggregation from genome-wide association and other genetic association studies

Genes (11):
- CLOCK (clock circadian regulator)
- CPA1 (carboxypeptidase A1)
- PER2 (period circadian regulator 2)
- AHR (aryl hydrocarbon receptor)
- BMAL1 (basic helix-loop-helix ARNT like 1)
- OPN4 (opsin 4)
- JAG2 (jagged canonical Notch ligand 2)
- ACE (angiotensin I converting enzyme)
- PPARG (peroxisome proliferator activated receptor gamma)
- HTR7 (5-hydroxytryptamine receptor 7)
- SGO1 (shugoshin 1)

Gene set: Circadian Rhythm Disorders
Link: https://www.disgenet.org/browser/0/1/0/C0813142
